detection of muscle stretch
Homo sapiens, Harmonizome dataset GO Biological Process Annotations 2025

The series of events by which a muscle stretch stimulus is received by a cell and converted into a molecular signal. (Gene Ontology, GO_0035995)

Link: http://amigo.geneontology.org/amigo/term/GO:0035995
Set type: biological process
Association: gene-biological process associations from curated gene annotations
Measurement: association by literature curation

Genes (7):
- CAV3 (caveolin 3)
- CDH2 (cadherin 2)
- CSRP3 (cysteine and glycine rich protein 3)
- CTNNB1 (catenin beta 1)
- PTK2 (protein tyrosine kinase 2)
- TCAP (titin-cap)
- TTR (transthyretin)
